# MLXIPL

Organism: Homo sapiens
Source: miEAA, miRTarBase mature

microRNAs (14):
hsa-miR-130b-5p, hsa-miR-1322, hsa-miR-18a-3p, hsa-miR-3124-3p, hsa-miR-3692-3p, hsa-miR-4643, hsa-miR-4763-5p, hsa-miR-5193, hsa-miR-5196-3p, hsa-miR-660-3p, hsa-miR-6881-3p, hsa-miR-6894-3p, hsa-miR-8485, hsa-miR-877-3p
